Organism: Homo sapiens
Source: Harmonizome dataset GO Biological Process Annotations 2025
Set type: biological process
Association: gene-biological process associations from curated gene annotations
Measurement: association by literature curation

Genes (11):
FGF10, PAX2, GATA3, OSR1, BMP7, OSR2, FGF8, FGF1, BMP4, PAX8, ZBTB16

Set: mesonephros development
The process whose specific outcome is the progression of the mesonephros over time, from its formation to the mature structure. In mammals, the mesonephros is the second of the three embryonic kidneys to be established and exists only transiently. In lower vertebrates such as fish and amphibia, the mesonephros will form the mature kidney. (Gene Ontology, GO_0001823)
Link: http://amigo.geneontology.org/amigo/term/GO:0001823
